# purine nucleoside binding (GO:0001883)

Organism: Rattus norvegicus
Source: miEAA, GO Annotations indirect mature

microRNAs (3):
- rno-miR-150-5p
- rno-miR-290
- rno-miR-342-3p
